labrum
Drosophila melanogaster, Alliance of Genome Resources curated wild-type expression

A small, sclerotized, apically pointed flap, distal to the clypeus. It lies in a groove along the median region of the haustellum. The oral opening is behind and at the base of this flap.

Identifier: FBbt:00004522
Parent terms: is a integumentary specialization; is a anterior ectoderm derivative; is a ventral ectoderm derivative; part of adult maxillary segment; part of haustellum

Genes expressed here (8):
- cnc (cap-n-collar): (embryonic stage 11, RNA in situ) PMID:19196336
- Wnt2 (Wnt oncogene analog 2): (embryonic stage 11, northern) PMID:1425336
- ds (dachsous): (embryonic stage 16, in situ reporter) PMID:7601355
- vvl (ventral veins lacking): (embryonic stage 11, immunohistochemistry) PMID:7828848; (embryonic stage 10, immunohistochemistry) PMID:7828848
- ptc (patched): (embryonic stage, transcript expression) PMID:2582494
- croc (crocodile): (embryonic stage 9, RNA in situ) PMID:19196336
- ase (asense): (embryonic stage, RNA in situ) PMID:2510998
- gt (giant): (embryonic stage, immunohistochemistry) PMID:1716553
